Organism: Homo sapiens
Source: Enrichr library HuBMAP ASCTplusB augmented 2022
Set type: marker genes of a cell type
Resource: https://hubmapconsortium.github.io/ccf-asct-reporter/

Genes (112):
ABCB4, AC233755.2, BLNK, CD19, CD22, CD24, CD40, CD79A, CDK14, CH17-60O17.5, CHL1, CLEC17A, CR1, CR2, CRIP3, CXCL13, CXCR4, DENND5B, DIRAS1, FAM177B, FCER2, FCGR2B, FCRL1, FCRL2, FCRL5,
FCRLA, GNG7, HLA-DOB, ICAM1, IGHD, IGHM, IGHV1-18, IGHV1-2, IGHV1-46, IGHV1-69-2, IGHV2-5, IGHV3-11, IGHV3-21, IGHV3-23, IGHV3-33, IGHV3-43, IGHV3-53, IGHV3-7, IGHV3-73, IGHV3-74, IGHV4-34, IGHV4-39, IGHV4-59, IGHV4-61, IGHV5-51,
IGHV6-1, IGKC, IGKV1-16, IGKV1-17, IGKV1-33, IGKV1-5, IGKV1D-39, IGKV1D-8, IGKV2-24, IGKV2-30, IGKV2D-29, IGKV3-11, IGKV3-15, IGKV3-20, IGKV4-1, IGLC1, IGLC2, IGLC3, IGLL5, IGLV1-40, IGLV1-44, IGLV1-47, IGLV1-51, IGLV2-11, IGLV2-14,
IGLV2-23, IGLV2-8, IGLV3-1, IGLV3-10, IGLV3-19, IGLV3-21, IGLV3-25, IGLV3-27, IGLV3-9, IGLV4-60, IGLV4-69, IGLV6-57, IGLV7-43, IGLV7-46, IGLV8-61, IGLV9-49, IL4R, KLHL14, LCN10, LILRA4, MS4A1, MYO7B, NGFR, PDPN, PLPP5,
PNOC, PRAMENP, SPIB, TBC1D9, TCL1A, TLR10, TNFRSF13B, TNFRSF13C, TNFRSF17, VCAM1, VPREB3, ZNF860

Set: Transitional Stage B cell - Spleen
